GO term: aldehyde dehydrogenase (NAD+) activity
Species: Candida tropicalis MYA-3404
Database: Gene Ontology annotations
Description: Catalysis of the reaction: an aldehyde + H2O + NAD+ = a carboxylate + 2 H+ + NADH.
Identifier: GO:0004029
Parent terms: is a aldehyde dehydrogenase [NAD(P)+] activity
Child terms with annotated genes: L-glutamate gamma-semialdehyde dehydrogenase (NAD+) activity (1)
Aspect: molecular function
Evidence codes: IEA electronic annotation

Genes annotated directly (1):
- CTRG_00532 (uncharacterized protein): enables, IEA

Further genes annotated to more specific terms (1):
- PUT2 (1-pyrroline-5-carboxylate dehydrogenase)
